Organism: Homo sapiens
Source: Harmonizome dataset CM4AI U2OS Cell Map Protein Localization Assemblies
Set type: biological term
Association: protein-biological term associations from integrated AP-MS interactions and IF imaging
Measurement: association by data aggregation

Genes (185):
IQUB, MAPK14, SF3B2, H1-4, NRBF2, LIMK1, RBM10, TMEM259, GNAQ, POLR3B, RBM6, MAGEA4, ARGLU1, RSRC2, SMC4, WRN, ZC3H14, AP5Z1, RCL1, CDK11B, ZNF843, NMT2, RPLP2, CHD6, AK6,
WBP11, RCAN3, SYF2, SON, AAGAB, CWC25, RNF34, NFATC4, SRSF4, N4BP2L2, ZNF446, DDX39A, THRAP3, FBXL4, SF3B1, WTAP, RBM26, RBM15, RBM15B, HIKESHI, LMNA, ANXA9, CCDC32, BMP2K, INTS5,
CRY2, TOR1B, PRP4K, MORF4L1, U2SURP, HEXIM2, PRPF19, THOC1, TBC1D8, MYADM, SETD2, SFSWAP, GAB3, NUP43, ILRUN, WASHC5, FBXO38, RBM25, WIPI2, TAF5L, RBM42, CHTOP, GNB5, TRIP12, NEUROG3,
THOC5, CWC22, PPP1R16B, OIP5, NDC80, RBM17, SREK1, SRSF6, NEFL, BCAS2, KAT6A, SERPINB13, UFC1, BRD1, MAST3, CACTIN, WHR1, PLEKHN1, KCNN4, AFG2B, TOP3B, RAD52, FLT4, SPINDOC, RFXAP,
MNS1, TNIP1, TGIF2, SNRPA, SOCS6, CDYL, ARMCX5, PHAF1, USP22, TAB3, FANCM, MED17, FHIP2A, TLE5, BAZ2A, POLR2D, RALGAPB, SLC4A1AP, TCP11L2, HDAC4, KIF22, PARN, ITPKC, NCBP3, PRKAA1,
POMP, DPCD, PNN, UNK, ALMS1, RBM8A, ASAP3, RBM27, SAMD10, TCF12, GTF2H4, DAZAP2, GADD45A, TAB1, FNBP4, SCAND1, KANSL1, BCLAF1, SLU7, SNRPB2, EXOSC7, LMTK2, HAUS2, SMTNL2, GPATCH8,
TADA2A, ZNF395, C12orf57, TSC22D3, PRPF40A, BRK1, LIMK2, PPIG, CCDC12, VPS72, HAUS6, GTF2E2, TADA2B, SART1, SF3B4, LUC7L3, USP43, ZNF217, SRRM2, FAM219A, SRSF11, SMURF2, THOC7, ZC3H18, UBE4A,
PLRG1, CWF19L2, SNRPA1, UBR2, SOHLH1, LEO1, ATXN7L3, CSTPP1, PHLDB3, PPIE

Gene set: Nuclear splicing speckle
